Pathway: Fumarase Deficiency
Species: Rattus norvegicus
Database: SMPDB, Enrichment Map gene sets
Identifier: SMP0000547
Note: members projected from human orthologs

Genes (20):
Sdhc, Dlst, Aco2, Idh3b, Cs, Pc, Mdh1, Sdhb, Dld, Idh3g, Fh, Mpc1, Suclg1, Sdhd, Pdhb, Dhtkd1, Idh3a, Sdha, Dlat, Suclg2
